Noc2p-Noc3p complex
Danio rerio, Gene Ontology annotations

A heterodimer associated with 66S preribosomes; predominantly nucleoplasmic, but also locates to the nucleolus; involved in ribosomal large subunit biogenesis.

Identifier: GO:0030691
Parent terms: is a Noc complex; part of preribosome, large subunit precursor
Aspect: cellular component
Evidence codes: IBA biological aspect of ancestor

Genes annotated directly (1):
- noc2l (NOC2-like nucleolar associated transcriptional repressor): part of, IBA
